Roseovarius nubinhibens ISM: curated Gene Ontology annotations
Source: UniProt-GOA
Evidence codes: EXP inferred from experiment; IDA direct assay

L-cysteate sulfo-lyase activity (molecular function, GO:0034011)
- cuyA (L-cysteate sulfo-lyase): enables, EXP PMID:19581363

dimethylpropiothetin dethiomethylase activity (molecular function, GO:0047869)
- dddP (Dimethylsulfoniopropionate lyase DddP): enables, IDA PMID:20378650

protein homodimerization activity (molecular function, GO:0042803)
- dddP: enables, IDA PMID:20378650

sulfoacetaldehyde acetyltransferase activity (molecular function, GO:0050487)
- xsc (Sulfoacetaldehyde acetyltransferase): enables, EXP PMID:19581363

trimethylamine monooxygenase activity (molecular function, GO:0034899)
- tmm (Trimethylamine monooxygenase): enables, EXP PMID:27997715
